# Plasmablast, Intestine, Colorectal Cancer

Organism: Homo sapiens
Source: CellMarker 2.0
Tissue: Intestine
Condition: Colorectal Cancer

Marker genes (1):
- CD27 (CD27 molecule): review (PMID 33193391)

Cell Ontology: CL:0000980
Papers: Phenotypes, Functions, and Clinical Relevance of Regulatory B Cells in Cancer. Frontiers in immunology 2020 (PMID 33193391)
